# abolished U6 2'-O-snRNA methylation at residue A41

Organism: Schizosaccharomyces pombe
Source: PomBase single-locus phenotype annotations

A cellular process phenotype observed in the vegetative growth phase of the life cycle in which posttranscriptional addition of a methyl group to the 2'-oxygen atom of the adenine residue at position 41 in an U6 snRNA molecule is abolished.

Genes whose perturbation gives this phenotype (1):
- snoZ30 (ncRNA): snoZ30delta (deletion, gel electrophoresis) PMID:37403782; snoZ30delta (deletion, gel electrophoresis) PMID:11842100

Identifier: FYPO:0003622
Synonyms: abolished U6 A41 2'-O-snRNA methylation; U6 2'-O-snRNA methylation abolished at residue A41 during vegetative growth; U6 2'-O-snRNA methylation at residue A41 abolished
Parent terms: is a abolished U6 2'-O-snRNA methylation
